microRNA: hsa-miR-2467-5p
Species: Homo sapiens
Database: DIANA-TarBase v9

Targets supported by HITS-CLIP (337):
ABCB7, ACTG1, ACVR2B, ADGRF5, ADGRG1, ADIPOR1, AKIRIN2, ALMS1, AMIGO1, ANK3, ARCN1, ARF1, ARHGAP32, ARHGEF17, ARK2N, ARL5B, ARMCX5-GPRASP2, ARMH3, ARPC1A, ASIC1, ATP1A3, ATP2A3, ATP5F1B, ATP6V1G2-DDX39B, ATXN2L,
BAHD1, BCL9L, BIRC6, BLOC1S5-TXNDC5, BLVRB, BRD8, BTG1, CALN1, CAMK2N2, CANX, CAPN2, CARD10, CARNMT1, CASTOR2, CCDC117, CCNG1, CCT7, CDC50A, CDH1, CDK13, CDK19, CDK5R1, CDK8, CENPF, CEP95,
CERS2, CHCHD2, CHD7, CHL1, CHST10, CKAP2, CLTC, CMTR1, CNOT6, CNOT8, COQ4, CORO1C, CORO2B, CRTAP, CSNK1E, CTSH, CUL2, CYP24A1, DAAM1, DCHS1, DCLRE1B, DDX39B, DDX3X, DGAT1, DHX33,
DICER1, DLST, DNAJB11, DNAJC14, DNAJC6, DNER, DNMT3A, DOCK4, DOLPP1, DPYSL2, DUS1L, DUSP16, DYNC1H1, DYRK2, E2F3, EAF1, ECT2, EDRF1, EHBP1L1, ENSG00000257390, ENSG00000283149, ENSG00000285505, ENSG00000285901, EPPK1, ESRP2,
EVI5, FAM91A1, FBXO4, FLNA, FSD1, FSTL5, FZD3, G3BP1, GAB2, GALNT4, GAS2L3, GLI3, GNB2, GNG3, GNPTAB, GPATCH2, GPD2, GPI, GPM6A, GPR155, GPR161, GPRASP3, GREB1, GRIA3, GRK5,
GRM5, GSN, H4C4, HASPIN, HEATR6, HECA, HECTD1, HELZ, HIPK1, HMCN1, HMGCS1, HMGXB3, HPS6, HSP90AB1, HUWE1, IGF2R, INSIG1, INSM1, INTS1, IQGAP1, ITGAV, ITSN1, KAT6A, KAZN, KDM2B,
KLF6, KMT5B, LHX2, LIG3, LLGL2, LMNA, LOC112694756, LRP10, LRRC1, LTAP1, MAFB, MAGED1, MAGI1, MAPKAPK5, MBD5, MCM4, MCTS1, MCTS2, MDGA1, MDM4, MEAF6, MEX3A, MFHAS1, MIDEAS, MKI67,
MLEC, MLLT6, MRPL28, MSANTD4, MT-CO1, MTA2, MTF1, MTMR3, MVD, NAA15, NABP1, NADK, NAV1, NCKAP1, NCOA3, NCOA5, NCOR2, NDUFS1, NEMF, NET1, NEXMIF, NFE2L1, NIPBL, NKAIN2, NOP56,
NPRL3, NSL1, NT5DC2, NUFIP2, NUP93, OGA, OGT, OSBP, OSBPL10, PABPC4, PCIF1, PERP, PFDN1, PFKL, PHB2, PHLDB2, PLEC, PNMA1, POC1B-GALNT4, POLA1, POLR2D, POLR3C, PPM1E, PPP4C, PRKAA1,
PRKAR2A, PRRC2B, PRRC2C, PSMB6, PTBP1, PTCD3, PTPN11, PUM2, RAB5B, RAB6B, RAB8A, RAD51C, RANBP10, RANBP6, RANGAP1, RAPGEF2, REEP5, REV3L, RFC3, RFT1, RGMB, RGS10, RIPK1, RIPOR2, RNF144A,
RPL36, RPL36AL, RPL8, RREB1, RTF1, RXRA, S100A10, SELENOH, SENP3, SENP3-EIF4A1, SEPTIN11, SERPINH1, SESTD1, SET, SETD1B, SF3B1, SLC25A27, SLC35D1, SLC35F5, SLC39A4, SLC7A2, SMARCA2, SMC1A, SMG7, SNX12,
SON, SP3, SPEN, SPG7, SPTAN1, SPTBN1, SREBF2, SRGAP2, SRSF2, STC1, STRBP, SYK, SYNE2, SYNGR2, TBC1D10B, TBC1D13, TBC1D31, TBPL1, TBR1, TEAD1, TIGAR, TIPARP, TLK2, TMED2, TNC,
TNPO2, TOB2, TRIM14, TRPS1, TSC22D1, TSKU, TSR1, TTC9C, TTLL4, TTPAL, TXNDC5, UBE2Z, UBE4B, UBFD1, UBR4, UGT8, UNC45A, UQCRC2, VANGL1, VPS13B, VPS13D, VPS72, WASF1, WEE1, WNK1,
XAB2, YWHAE, ZBTB24, ZBTB34, ZBTB41, ZFAND3, ZFTA, ZMYND8, ZNF133, ZNF629, ZNF813, ZNRF1
